Angelman syndrome
Saccharomyces cerevisiae S288C, Alliance of Genome Resources disease annotations

A syndrome that is characterized by delayed development, intellectual disability, severe speech impairment, and problems with movement and balance.

Identifier: DOID:1932
Synonyms: AS; happy puppet syndrome; puppet children; puppetlike syndrome; UBE3A-RELATED CONDITION
Parent terms: is a chromosomal disease; is a syndrome; is a movement disease; is a Multiple Abnormalities
Evidence codes: IEA electronic annotation

Associated genes (2):
- HUL4 (putative E3 ubiquitin-protein ligase HUL4): implicated via orthology, IEA based on UBE3A (Hsa), Ube3a (Mmu)
- SMB1 (mRNA splicing protein SMB1): implicated via orthology, IEA based on Snrpn (Mmu)
